# positive regulation of ubiquitin protein ligase activity

Organism: Mus musculus
Source: Gene Ontology annotations
Aspect: biological process
Evidence codes: IMP mutant phenotype; ISO sequence orthology; ISS sequence or structural similarity

Any process that activates or increases the frequency, rate or extent of ubiquitin protein ligase activity.

Genes annotated directly (5):
- Cdc20 (cell division cycle 20): involved in, ISS; ISO
- Ube2s (ubiquitin-conjugating enzyme E2S): involved in, ISS; ISO
- Fzr1 (fizzy and cell division cycle 20 related 1): involved in, ISS; ISO
- Cdc14b (CDC14 cell division cycle 14B): involved in, ISS
- Mastl (microtubule associated serine/threonine kinase-like): acts upstream of or within, IMP (part of meiotic cell cycle; occurs in oocyte; positively regulates ubiquitin protein ligase activity) PMID:25246615

Identifier: GO:1904668
Synonyms: positive regulation of protein ubiquitination activity; up regulation of protein ubiquitination activity; up regulation of ubiquitin ligase activity; up regulation of ubiquitin protein ligase activity; up-regulation of protein ubiquitination activity; up-regulation of ubiquitin ligase activity
Parent terms: is a positive regulation of ubiquitin-protein transferase activity; is a regulation of ubiquitin protein ligase activity
